Gene list: rpl39
Organism: Homo sapiens
Source: Harmonizome dataset GeneRIF Biological Term Annotations
Set type: biological term
Association: gene-biological term associations from literature-supported statements describing functions of genes
Measurement: association by literature curation
ribosomal protein L39. Ribosomes, the organelles that catalyze protein synthesis, consist of a small 40S subunit and a large 60S subunit. Together these subunits are composed of 4 RNA species and approximately 80 structurally distinct proteins. This gene encodes a ribosomal protein that is a component of the 60S subunit. The protein belongs to the S39E family of ribosomal proteins. It is located in the cytoplasm. In rat, the protein is the smallest, and one of the most basic, proteins of the ribosome. This gene is co-transcribed with the U69 small nucleolar RNA gene, which is located in its second intron. As is typical for genes encoding ribosomal proteins, there are multiple processed pseudogenes of this gene dispersed through the genome. [provided by RefSeq, Jul 2008] (NCBI Entrez Gene Database, 6170)

Genes (2):
MLF2 RPL39
